# ZNF200 (zinc finger protein 200)

Organism: Homo sapiens
Source: ChEA3 tissue library, cervix
Content: genes co-expressed with the factor in samples of this tissue

Co-expressed genes (300):
IBA57, TLCD2, MOGAT3, TRIM41, SCRG1, RP11-111M22.2, SUZ12P1, KB-1980E6.2, ZNF483, MMACHC, PXYLP1, ICA1L, PLCE1, TIPE1, ATCAY, SFI1, ZNF557, RBM23, AP1M1, LINC02898, KLK2, ZSWIM1, KIN, TCEANC, H2BC26,
CACNA1A, RP11-24B13.2, C2orf68, FEM1A, VSIG10, PPARA, CTD-2165H16.3, RP11-362F19.2, NEK5, RBFOX3, SIRT5, CFAP157, ZNF333, RP11-10O17.1, HIF3A, SLC29A4, RHD, PDE11A, MASP2, MORN3, IYD, EMCN, CTC1, ARIH1, ZNG1C,
ZNF284, ITGAD, ZNF546, AC000367.1, LRRC74B, GDPGP1, ZBTB3, DCLRE1C, ZNF514, TRIM72, C16orf54, TMEM41A, GPLD1, RIPPLY3, MEIOC, PGBD4, GPATCH2, ALG14, PPIE, GLRA1, MIR9-1HG, ARHGAP44, TCEANC2, CALHM1, AFMID,
ANKRD13D, GON4L, PPIAL4G, ABC7-42418200C9.1, LRRC37A, KAT7, TVP23C, U2AF1L4, ZNF397, LLNLF-187D8.1, RND1, MIGA1, IL1RAPL1, ZBTB20, KCNT1, ZNF320, PIAS2, RP1-34L19.1, ANKS4B, DRC8, VRK3, SLC15A1, PPIL6, ZNF66, ITPRIPL1,
SERAC1, STK31, METTL16, FAM149A, GPR35, SRSF4, PAX5, SHROOM1, AC008686.1, GPM6B, CEBPZOS, POU2F3, CEACAM8, ELAPOR1, RPS2P45, NIFKP4, OPRK1, MS4A10, SGSM1, SLC30A7, GCM1, LRRC19, AC074141.3, CCNDBP1, SPATA4,
CLLU1, AC083899.1, ZNF286B, SLC25A48, CD3G, TBR1, RP11-325O24.5, MIXL1, CELF5, TRIM67, CDKL1, SYCP3, CTD-2521M24.13, KLHL33, IL12RB1, RP11-820K3.2, AC005086.2, DOK2, GPALPP1, UBTFL11, CNDP1, FAM76A, SULT1A1, CTD-2062F14.2, GNG3,
SRGAP2B, FAM110D, CACNA1D, RP11-154D6.2, AC091493.1, ZNF570, MYO3B, AC105443.2, SLC26A4, HNF1B, CEP41, RP5-994D16.11, PDILT, RP4-569D19.5, LYPD4, DPP6, AMER3, NUDT6, RPSAP6, KICS2, FAM27E3, ELAVL3, PDLIM2, AGBL3, FKBP9P1,
RP11-1021N1.1, FAM234B, LRRC4C, ENO1P2, SPMIP5, CNR2, DNASE1, TFAP4, ADRB1, CPEB1, GRIA4, RPS3AP46, PARD6B, HMGN1P14, MYH7B, BTBD7P1, SLC60A2P1, CDC42SE1, RP11-197P3.1, NOVA1, KCTD19, MYADML, RP11-638L3.4, FAM124A, KLHL30,
ASGR1, ADAMTS18, DNAJB5P1, NANOG, CT45A9, CT45A8, HTATSF1P1, PSG2, RNF5P1, ZNF683, AC006509.7, CACNA1E, OR2A2, DAW1, ATP5MC2P4, RNFT2, KRT18P36, RND2, HABP2, HMGN1P16, BCLAF1P2, GBP1P1, RP11-788M5.3, ZNF891, DHRS1,
RP1-203P18.1, PCDH11Y, SIX3, MAST3, SLC25A42, FOXB1, RP11-451G4.2, TRIML2, SCUBE1, FOXJ1, CTD-3105H18.18, EYS, GDF5, GAPDHP68, SLC4A1, CBX3P9, ICAM2, RP11-350G24.2, GYG2P1, PCNX2, RP11-288C17.1, KLHDC1, AC002310.17, HP, SLCO1A2,
ACVR2B, DAPL1, RAD54L2, MED15P9, HNRNPA1P54, AC112719.1, PAK5, RP11-580J4.1, ENPP1, SHOX, ADAM5, ZNF688, TTC39C, AC004386.4, HMGB3P24, TNFRSF13C, SLC5A5, AGBL2, RP11-475E11.9, RAB12, BROX, BAG4, PPM1N, RP5-928E24.4, COMP,
METTL2A, PCSK7, RP11-484L7.1, IRX2, ZNF385D, ZNF578, IMMP1L, TMEM105, ADCY9, F8A2, GPR83, LMO3, PRR15L, EMX2, TRMT9B, CYP3A5, RP11-354K4.1, SNX27, RPL35AP18, FGF8, ZBTB8A, KLHL34, GLDN, ZCCHC4, CTC-479C5.12
